# C1orf56

Organism: Homo sapiens
Source: miEAA, miRTarBase mature

microRNAs (23):
hsa-miR-374b-5p, hsa-miR-5581-3p, hsa-miR-423-3p, hsa-miR-3606-3p, hsa-miR-5001-3p, hsa-miR-1305, hsa-miR-335-3p, hsa-miR-3671, hsa-miR-6817-5p, hsa-miR-513a-3p, hsa-miR-192-3p, hsa-miR-16-5p, hsa-miR-6738-3p, hsa-miR-544a, hsa-miR-4716-5p, hsa-miR-4727-5p, hsa-miR-4769-3p, hsa-miR-513c-3p, hsa-miR-7151-5p, hsa-miR-587, hsa-miR-1-3p, hsa-miR-607, hsa-miR-660-5p
